# ZNF621 (zinc finger protein 621)

Organism: Homo sapiens
Source: ChEA3 tissue library, endocrine glands
Content: genes co-expressed with the factor in samples of this tissue

Co-expressed genes (300):
ZNF471, FBXO15, BPTF, B4GALNT2, CHD6, ERVW-1, USP34, RANBP2, MTRFR, UTRN, STK33, DDHD1, CPLANE1, VPS13C, BLTP1, MON2, FER, BIRC6, CFLAR, NOPCHAP1, LRBA, SETD2, ADGB, MYCBP2, KIAA0825,
AP000769.1, MDN1, EVI5, TIGD1, BOD1L1, ALPK1, PCM1, MTR, DMXL1, ALMS1, SHPRH, PHF3, RABGAP1L, RP11-317B17.4, FRK, SCAF11, VPS13D, ZNF91, UBE2CP1, NIPBL, CEP192, RP11-124L9.2, HECTD1, ARID1B, ZNF507,
MACF1, GOLGB1, MYO9A, SPEN, MKRN5P, HERC1, KDM4C, ATXN1, USP9X, PATJ, SETX, CFAP69, REV1, BBS9, NF1, AKAP13, ERCC6, RP11-320P11.1, N4BP2, FGD6, INTU, CTD-2553L13.7, LCLAT1, SPG11, AC003989.4,
ZNF236, CDK13, TNRC6B, BAZ2B, VPS13A, APOL4, CAPN7, OTUD4P1, RELCH, NCOR1, FCRL5, SECISBP2, YBX1P3, HECTD4, SYNE2, MAP3K2, DOCK1, RALGAPA2, PHB1P6, ZNF37A, AFDN, ADAM32, ZSCAN30, NDUFA3P2, GAPDHP39,
RP5-1041C10.3, AC124312.1, OMG, PIKFYVE, RNF169, ZZZ3, RAB11FIP1P1, UBR3, AKR1B15, RP11-106E7.1, NCOA2, NSD1, PPP1R8P1, MYO5C, ATP9B, ZXDC, CAPS2, ENPP7P12, ATP1B1P1, HTR1DP1, CHD7, N4BP2L2, SLC2A3P2, BRWD1, AC008072.1,
RP11-848G14.5, SMG1P1, HERC2, ATM, SETBP1, RP1-76C18.1, LRRC37A4P, RALGAPA1, DDX60L, SPTLC3, ANKAR, RALGAPB, SETD5, WDFY3, RP11-98J23.1, ERC1, NKTR, SZT2, THADA, REL, SLC5A3, RPL17P17, ATXN3, NBAS, FAM228B,
RAPGEF2, ULK4, DDX10P1, AC104058.1, HLA-DPB2, MPDZ, SMAD2, NR2C2, FSIP2, CLDN20, TASOR, ZNF772, ZNF518B, HUWE1, DNAH7, SPICE1, RPAP2, CEP295, CLASP2, MIA3, AVL9, DENND4C, IFNK, RP11-289A15.1, ZNF407,
RP11-95J11.1, DNM1P47, PBRM1, CRYBG3, HIPK3, KIAA1671, AHNAK, ZNF354B, ZC3H11D, DDX18P5, RIC1, DOCK11, NRSN1, KMT2C, GLG1, EFHC1, AC006994.1, RP11-220I1.4, BMP2KL, AFF1, RP11-1264N5.1, ZBTB20, DNAH6, ZFYVE9, ANKRD30BL,
VPS8, YEATS2, POTEC, NDUFB4P6, TRAPPC3L, KIAA1328, UNC80, OTUD4, NSD3, AC092881.1, ZNF250, NMNAT1P1, RGPD8, CCDC169, ZNF84, FGF13, FAT4, DCDC2B, NBEAL1, SNRPGP18, UBR2, VPS13B, KMT2A, UGGT2, CTD-2339M3.1,
PPP6R3, TACC1, DUXB, PPEF2, ODF2L, AC003989.3, MDM4, RBM12B, FARP1, SLC22A25, MAGI1, AC026348.1, DDX17, ZNF460, RP11-162G10.1, CCDC148, TNKS, MED13L, RP13-36G14.3, TPH2, RPL21P23, RP1-3E10.2, RP11-342L8.2, CEP350, PTPN13,
TASOR2, CEP128, DOP1A, DOCK9, MAP3K4, LRP6, EIF4B, TBC1D8, WDR7, PCDHGB9P, AC005042.2, MSH3, AC007000.10, PHB1P2, RP11-532F6.2, TOGARAM1, CCDC7, NR3C2, RPS26P21, CYP51A1P3, LRRC37A2, DNAH1, ARHGEF12, RP11-749H20.3, RREB1,
CLIP4, TULP4, PBX1, DICER1, RP4-620E11.4, RPL12P20, ZNF516, SPTAN1, ATRX, RP11-677M14.6, SLC2A3P4, NANOGP4, TRRAP, RP11-73M18.11, XAF1, ANKRD20A19P, U51561.1, PTPRS, SMG1P3, PHIP, CHCHD4P5, HYDIN, IGF1R, POLR3DP1, USF3
